GO term: structural constituent of cytoplasmic lattice
Species: Mus musculus
Database: Gene Ontology annotations
Description: The action of a molecule that contributes to the structural integrity of cytoplasmic lattice of the the mammalian ooplasm.
Identifier: GO:0140094
Parent terms: is a structural molecule activity
Aspect: molecular function
Evidence codes: IDA direct assay; IEA electronic annotation; ISO sequence orthology

Genes annotated directly (5):
- Khdc3 (KH domain containing 3, subcortical maternal complex member): enables, IDA (part of protein storage; occurs in cytoplasmic lattice) PMID:37922900
- Nlrp5 (NLR family, pyrin domain containing 5): enables, IDA (part of protein storage; occurs in cytoplasmic lattice) PMID:37922900
- Ooep (oocyte expressed protein): enables, IDA (part of protein storage; occurs in cytoplasmic lattice) PMID:37922900
- Padi6 (peptidyl arginine deiminase, type VI): enables, IDA (part of protein storage; occurs in cytoplasmic lattice) PMID:37922900; IEA; ISO
- Tle6 (transducin-like enhancer of split 6): enables, IDA (part of protein storage; occurs in cytoplasmic lattice) PMID:37922900; IEA; ISO
